polyadenylation-dependent mRNA catabolic process
Escherichia coli K-12, Gene Ontology annotations

The chemical reactions and pathways resulting in the breakdown of a messenger RNA (mRNA) molecule, initiated by the enzymatic addition of a sequence of adenylyl residues (polyadenylation) at the 3' end the target mRNA.

Identifier: GO:0071047
Parent terms: is a mRNA catabolic process; is a mRNA destabilization
Aspect: biological process
Evidence codes: IMP mutant phenotype

Genes annotated directly (1):
- pcnB (poly(A) polymerase I): involved in, IMP PMID:7534403
